Neurod6 (neurogenic differentiation 6)
Mus musculus, TFLink, small-scale evidence

Targets (2):
- Plppr4 (phospholipid phosphatase related 4): inferred by curator [TRRUST]; PMID 21805347, 29087512
- Ybx1 (Y box protein 1): inferred by curator [TRRUST]; PMID 19225866, 29087512
